# cellular response to misfolded protein

Organism: Candidozyma auris
Source: Gene Ontology annotations
Aspect: biological process
Evidence codes: IEA electronic annotation

Any process that results in a change in state or activity of a cell (in terms of movement, secretion, enzyme production, gene expression, etc.) as a result of a misfolded protein stimulus.

Genes annotated directly (1):
- HSP104 (chaperone ATPase HSP104): acts upstream of or within, IEA

Further genes annotated to more specific terms (3):
- B9J08_003689
- B9J08_002160
- B9J08_004363

Identifier: GO:0071218
Parent terms: is a cellular response to topologically incorrect protein; is a response to misfolded protein
Child terms with annotated genes: cytoplasm protein quality control by the ubiquitin-proteasome system (3)
